RPL35A (Homo sapiens): relations recorded in curated interaction databases

RPL35A interacts with AAR2 (BioGRID) [PMID 28515276]; AATF (BioGRID) [PMID 31363146]; ABCE1 (BioGRID) [PMID 25659154]; ACAA1 (BioGRID) [PMID 33961781]; ACE2 (BioGRID) [PMID 36057605]; ACTB (BioGRID) [PMID 33961781]; ACTC1 (BioGRID) [PMID 30890647]; ADARB1 (BioGRID) [PMID 33961781]; AFDN (BioGRID) [PMID 33961781]; AGO1 (IntAct) [PMID 17932509]; AGO2 (IntAct) [PMID 17932509]; AGR2 (BioGRID) [PMID 30575818]; AK4 (BioGRID) [PMID 33961781]; ALDH6A1 (BioGRID) [PMID 33961781]; ANLN (BioGRID) [PMID 31586073]; API5 (BioGRID) [PMID 27684187]; ARF5 (BioGRID) [PMID 33961781]; ARIH2 (BioGRID) [PMID 31253590]; ARNT (BioGRID) [PMID 27684187]; ARRB2 (IntAct/BioGRID) [PMID 17620599]; ASB2 (BioGRID) [PMID 24337577]; ATG13 (BioGRID) [PMID 35271311]; ATG3 (BioGRID) [PMID 33961781]; BAP1 (BioGRID) [PMID 35446349]; BIRC3 (BioGRID) [PMID 30948266].
RPL35A interacts with BLVRB (BioGRID) [PMID 33961781]; BMI1 (IntAct) [PMID 34316702]; BMP4 (BioGRID) [PMID 27684187]; BRD3 (BioGRID) [PMID 33961781]; BRD4 (BioGRID) [PMID 33961781]; BTF3 (BioGRID) [PMID 33644029]; BTRC (BioGRID) [PMID 36199071]; C12orf57 (BioGRID) [PMID 33961781]; CAND1 (IntAct/BioGRID) [PMID 21145461]; CAPRIN1 (BioGRID) [PMID 35271311]; CBX3 (IntAct/BioGRID) [PMID 27705803]; CCDC51 (BioGRID) [PMID 33961781]; CCNF (BioGRID) [PMID 36114006]; CDK7 (BioGRID) [PMID 36042349]; CEP63 (IntAct) [PMID 35709258]; CFTR (IntAct/BioGRID) [PMID 26618866, 36012204]; CHMP4C (BioGRID) [PMID 31586073]; CHORDC1 (BioGRID) [PMID 33961781]; CIT (BioGRID) [PMID 31586073]; CKAP5 (BioGRID) [PMID 33961781]; CMTR1 (BioGRID) [PMID 30320910]; CNBP (IntAct/BioGRID) [PMID 17353931, 28514442]; COQ9 (BioGRID) [PMID 33961781]; COX15 (IntAct/BioGRID) [PMID 29128334]; CTBP1 (IntAct) [PMID 31041561].
RPL35A interacts with CTCF (BioGRID) [PMID 30459231]; CTNNB1 (BioGRID) [PMID 27684187]; CTNNBL1 (BioGRID) [PMID 33961781]; CUL1 (IntAct/BioGRID) [PMID 21145461]; CUL3 (IntAct/BioGRID) [PMID 21145461, 35563538]; CUL4B (IntAct/BioGRID) [PMID 21145461]; CYB5R3 (BioGRID) [PMID 33961781]; CYLD (BioGRID) [PMID 27591049]; CYRIB (BioGRID) [PMID 33961781]; DACH1 (BioGRID) [PMID 33961781]; DBNL (BioGRID) [PMID 33961781]; DCPS (BioGRID) [PMID 29478914]; DDRGK1 (BioGRID) [PMID 32807901]; DDX46 (BioGRID) [PMID 33961781]; DNAJC17 (BioGRID) [PMID 33957083]; DNAJC2 (BioGRID) [PMID 33957083]; DNAJC8 (BioGRID) [PMID 33957083]; DOT1L (BioGRID) [PMID 35850772]; DPP4 (BioGRID) [PMID 34709727]; DRG1 (BioGRID) [PMID 35271311]; DUSP3 (BioGRID) [PMID 33961781]; ECT2 (BioGRID) [PMID 31586073]; EEF1A2 (BioGRID) [PMID 33961781]; EFHD1 (BioGRID) [PMID 33961781]; EFTUD2 (BioGRID) [PMID 28515276].
RPL35A interacts with EIF2A (BioGRID) [PMID 33961781]; EIF2AK2 (BioGRID) [PMID 33961781]; EIF4G2 (BioGRID) [PMID 33961781]; EMC9 (BioGRID) [PMID 35271311]; ENY2 (BioGRID) [PMID 35271311]; ESR1 (IntAct/BioGRID) [PMID 31527615]; ETF1 (BioGRID) [PMID 33961781]; EZH2 (BioGRID) [PMID 36517590]; FANCD2 (BioGRID) [PMID 31180492]; FAU (IntAct) [PMID 25901680, 29143818]; FBP1 (BioGRID) [PMID 32041737]; FBXL19 (IntAct/BioGRID) [PMID 24981860]; FBXW7 (BioGRID) [PMID 33658012]; FEN1 (BioGRID) [PMID 33961781]; FOLR1 (BioGRID) [PMID 34185411]; FOS (IntAct/BioGRID) [PMID 35140242]; FZR1 (BioGRID) [PMID 33306668]; GABARAPL2 (IntAct) [PMID 20562859]; GINS1 (BioGRID) [PMID 33961781]; GLS (BioGRID) [PMID 33961781]; GRB2 (IntAct) [PMID 12577067]; GRB7 (IntAct/BioGRID) [PMID 31980649]; GTF2F1 (BioGRID) [PMID 33961781]; H2AC11 (BioGRID) [PMID 24981860]; H2AC13 (BioGRID) [PMID 24981860].
RPL35A interacts with H2AC15 (BioGRID) [PMID 24981860]; H2AC16 (BioGRID) [PMID 24981860]; H2AC17 (BioGRID) [PMID 24981860]; H4C1 (BioGRID) [PMID 30804502]; H4C11 (BioGRID) [PMID 30804502]; H4C12 (BioGRID) [PMID 30804502]; H4C13 (BioGRID) [PMID 30804502]; H4C14 (BioGRID) [PMID 30804502]; H4C15 (BioGRID) [PMID 30804502]; H4C16 (BioGRID) [PMID 30804502]; H4C2 (BioGRID) [PMID 30804502]; H4C3 (BioGRID) [PMID 30804502]; H4C4 (BioGRID) [PMID 30804502]; H4C5 (BioGRID) [PMID 30804502]; H4C6 (BioGRID) [PMID 30804502]; H4C8 (BioGRID) [PMID 30804502]; H4C9 (BioGRID) [PMID 30804502]; HARS2 (BioGRID) [PMID 33961781]; HBP1 (BioGRID) [PMID 29911972]; HDGF (IntAct/BioGRID) [PMID 21907836]; HDLBP (BioGRID) [PMID 33961781]; HERC2 (BioGRID) [PMID 29511261]; HIBCH (BioGRID) [PMID 33961781]; HMGN5 (BioGRID) [PMID 33961781]; HNF1B (BioGRID) [PMID 27684187].
RPL35A interacts with HNRNPUL2 (BioGRID) [PMID 26344197]; HSCB (BioGRID) [PMID 33957083]; HSPA1A (BioGRID) [PMID 32687490]; HSPA1B (BioGRID) [PMID 32687490]; HSPA5 (BioGRID) [PMID 36042349]; HSPA7 (BioGRID) [PMID 32687490]; HTRA2 (IntAct/BioGRID) [PMID 31617661]; HTRA4 (IntAct/BioGRID) [PMID 31470122]; ICAM1 (BioGRID) [PMID 23463506]; IDH3G (BioGRID) [PMID 33961781]; IGSF8 (BioGRID) [PMID 23463506]; IMMP2L (IntAct/BioGRID) [PMID 31617661]; INTS11 (IntAct/BioGRID) [PMID 24981860]; ITFG1 (BioGRID) [PMID 25437307]; JUN (IntAct) [PMID 25609649]; KAT5 (IntAct) [PMID 32814053]; KBTBD4 (BioGRID) [PMID 33417871]; KCMF1 (BioGRID) [PMID 29511261]; KIF14 (BioGRID) [PMID 31586073]; KIF20A (BioGRID) [PMID 31586073]; KIF23 (BioGRID) [PMID 31586073]; KIF2A (BioGRID) [PMID 33961781]; KITLG (BioGRID) [PMID 33961781]; KLF12 (IntAct/BioGRID) [PMID 35140242]; KMT5A (IntAct/BioGRID) [PMID 24981860].
RPL35A interacts with KRAS (BioGRID) [PMID 27684187]; LARP7 (BioGRID) [PMID 29845934]; LASP1 (BioGRID) [PMID 33961781]; LETM1 (BioGRID) [PMID 33961781]; LGALS9 (BioGRID) [PMID 31995728]; LIN28A (IntAct/BioGRID) [PMID 24981860]; LMO3 (IntAct) [PMID 32814053]; LOXL2 (BioGRID) [PMID 31409639]; LRRC40 (BioGRID) [PMID 33961781]; LRRK2 (IntAct) [PMID 31046837]; LZIC (BioGRID) [PMID 33961781]; MAFB (BioGRID) [PMID 31822558]; MAGEB2 (BioGRID) [PMID 33961781]; MAP2K1 (BioGRID) [PMID 27684187, 33961781]; MAP3K1 (IntAct) [PMID 14743216]; MAP3K14 (IntAct/BioGRID) [PMID 31980649]; MAPT (IntAct) [PMID 26269332, 35063084]; MAVS (BioGRID) [PMID 33961781]; MCM2 (BioGRID) [PMID 25963833]; MCTS1 (BioGRID) [PMID 33961781]; MDC1 (BioGRID) [PMID 33961781]; MEN1 (BioGRID) [PMID 35850772]; MEPCE (BioGRID) [PMID 29845934]; METAP2 (BioGRID) [PMID 35271311]; METTL14 (IntAct/BioGRID) [PMID 29507755].
RPL35A interacts with MPG (IntAct) [PMID 17353931]; MTERF3 (BioGRID) [PMID 32877691]; MTF1 (BioGRID) [PMID 28416769]; MTHFD1 (BioGRID) [PMID 26344197]; MYC (BioGRID) [PMID 29467282, 35013218, 36424410]; MYCN (BioGRID) [PMID 35013218]; NAA15 (BioGRID) [PMID 33961781]; NAA50 (BioGRID) [PMID 33961781]; NARS1 (BioGRID) [PMID 33961781]; NCAPH (BioGRID) [PMID 35271311]; NCK1 (IntAct/BioGRID) [PMID 31980649]; NCL (BioGRID) [PMID 27049334]; NDRG1 (BioGRID) [PMID 33961781]; NDUFB8 (BioGRID) [PMID 33961781]; NEDD8 (IntAct) [PMID 18274552]; NEK4 (IntAct/BioGRID) [PMID 25798074]; NFKBIB (IntAct) [PMID 14743216]; NFX1 (BioGRID) [PMID 31059266]; NLE1 (BioGRID) [PMID 37689310]; NLRP7 (BioGRID) [PMID 33838681]; NOP56 (BioGRID) [PMID 12777385]; NR2C2 (BioGRID) [PMID 30463901]; NSDHL (BioGRID) [PMID 33961781]; NUMA1 (BioGRID) [PMID 26344197]; OTUD6B (BioGRID) [PMID 36059274].
RPL35A interacts with OXSR1 (BioGRID) [PMID 33961781]; PA2G4 (IntAct) [PMID 33479117]; PAGE4 (BioGRID) [PMID 32698014]; PAK4 (IntAct) [PMID 29100370]; PAN2 (BioGRID) [PMID 23398456]; PAPSS1 (BioGRID) [PMID 33961781]; PARP1 (BioGRID) [PMID 35013556]; PCBP1 (BioGRID) [PMID 27684187]; PCDH7 (BioGRID) [PMID 36762613]; PDS5A (BioGRID) [PMID 33961781]; PDS5B (BioGRID) [PMID 33961781]; PDZD8 (BioGRID) [PMID 35271311]; PHB1 (BioGRID) [PMID 27025967]; PHF3 (BioGRID) [PMID 33961781]; PIH1D1 (BioGRID) [PMID 28515276]; PIN1 (BioGRID) [PMID 33961781]; PINX1 (IntAct) [PMID 17353931]; PKN2 (BioGRID) [PMID 33961781]; PLEKHA4 (BioGRID) [PMID 31091453]; POLR1G (BioGRID) [PMID 33961781]; PPIE (BioGRID) [PMID 27684187]; PPP1R12A (BioGRID) [PMID 33961781]; PPP1R8 (BioGRID) [PMID 33961781]; PPP2R5D (BioGRID) [PMID 33961781]; PRC1 (BioGRID) [PMID 31586073].
RPL35A interacts with PRKAB1 (IntAct) [PMID 17353931]; PRKCA (IntAct) [PMID 32814053]; PRKN (BioGRID) [PMID 32929329, 35256949]; PRKRA (BioGRID) [PMID 33961781]; PRPF38B (BioGRID) [PMID 33961781]; PRPF40A (BioGRID) [PMID 33961781]; PSMG3 (BioGRID) [PMID 33961781]; PSTPIP1 (IntAct/BioGRID) [PMID 17353931]; PTBP3 (IntAct) [PMID 22575643]; PTPN1 (BioGRID) [PMID 33961781]; PTPN21 (BioGRID) [PMID 28675297]; PTPN6 (IntAct/BioGRID) [PMID 27432908, 28675297, 31980649]; PTRH2 (BioGRID) [PMID 33961781]; PUM3 (IntAct/BioGRID) [PMID 28514442]; PYM1 (BioGRID) [PMID 33961781]; RAB4A (BioGRID) [PMID 33961781]; RAB5A (BioGRID) [PMID 33961781]; RAB5B (BioGRID) [PMID 33961781]; RAC3 (BioGRID) [PMID 33961781]; RACK1 (IntAct) [PMID 25901680, 29143818]; RAD21 (BioGRID) [PMID 22145905]; RALY (BioGRID) [PMID 24981860]; RANBP9 (BioGRID) [PMID 35833506]; RAP1A (BioGRID) [PMID 33961781]; RAP1B (BioGRID) [PMID 33961781].
RPL35A interacts with RAVER1 (BioGRID) [PMID 33961781]; RBM12 (BioGRID) [PMID 33961781]; RBM33 (BioGRID) [PMID 33961781]; RBM34 (IntAct/BioGRID) [PMID 28514442]; RBM39 (BioGRID) [PMID 28302793]; RBM8A (BioGRID) [PMID 35271311]; RCHY1 (BioGRID) [PMID 34091597]; RECQL (BioGRID) [PMID 33961781]; RECQL4 (BioGRID) [PMID 29229926, 34921745]; REST (BioGRID) [PMID 27976729]; RIGI (BioGRID) [PMID 32513696]; RNF113A (BioGRID) [PMID 35819319]; RNF181 (BioGRID) [PMID 29511261]; RNF20 (BioGRID) [PMID 33961781]; RNPS1 (BioGRID) [PMID 26344197]; RPL10 (BioGRID) [PMID 26344197]; RPL10A (IntAct/BioGRID) [PMID 25901680, 26344197, 29143818]; RPL10L (IntAct) [PMID 25901680, 29143818, 33479117]; RPL11 (IntAct/BioGRID) [PMID 25901680, 26344197, 29143818, 33479117]; RPL12 (BioGRID) [PMID 26344197]; RPL13 (IntAct/BioGRID) [PMID 25901680, 26344197, 29143818, 33479117]; RPL13A (IntAct/BioGRID) [PMID 25901680, 26344197, 29143818, 30021884, 33479117]; RPL14 (IntAct/BioGRID) [PMID 25901680, 26344197, 29143818, 33479117]; RPL15 (IntAct/BioGRID) [PMID 25901680, 26344197, 29143818, 33479117]; RPL17 (IntAct/BioGRID) [PMID 25901680, 26344197, 29143818, 33479117].
RPL35A interacts with RPL18 (IntAct/BioGRID) [PMID 25901680, 26344197, 29143818, 33479117]; RPL18A (IntAct/BioGRID) [PMID 25901680, 26344197, 29143818, 33479117]; RPL19 (IntAct/BioGRID) [PMID 25901680, 26344197, 29143818, 33479117]; RPL21 (IntAct/BioGRID) [PMID 25901680, 26344197, 29143818, 33479117]; RPL22 (IntAct/BioGRID) [PMID 25901680, 26344197, 29143818, 33479117]; RPL23 (IntAct/BioGRID) [PMID 25901680, 26344197, 29143818]; RPL23A (IntAct/BioGRID) [PMID 25901680, 26344197, 29143818, 33479117]; RPL24 (IntAct/BioGRID) [PMID 25901680, 26344197, 29143818, 33479117]; RPL26 (IntAct) [PMID 25901680, 29143818, 33479117]; RPL26L1 (BioGRID) [PMID 24981860]; RPL27 (IntAct/BioGRID) [PMID 25901680, 26344197, 29143818, 33479117]; RPL27A (IntAct/BioGRID) [PMID 25901680, 26344197, 29143818, 33479117]; RPL28 (IntAct) [PMID 25901680, 29143818, 33479117]; RPL29 (IntAct) [PMID 25901680, 29143818, 33479117]; RPL3 (IntAct/BioGRID) [PMID 25901680, 26344197, 29143818, 33479117]; RPL30 (IntAct) [PMID 25901680, 29143818, 33479117]; RPL31 (IntAct/BioGRID) [PMID 25901680, 26344197, 29143818]; RPL32 (IntAct/BioGRID) [PMID 25901680, 26344197, 29143818, 33479117]; RPL34 (IntAct/BioGRID) [PMID 25901680, 26344197, 29143818, 33479117]; RPL35 (IntAct/BioGRID) [PMID 25901680, 26344197, 29143818, 33479117]; RPL36 (IntAct/BioGRID) [PMID 25901680, 26344197, 29143818, 33479117]; RPL36A (IntAct) [PMID 25901680, 29143818, 33479117]; RPL36AL (BioGRID) [PMID 26344197]; RPL37 (IntAct/BioGRID) [PMID 25901680, 26344197, 29143818, 33479117]; RPL37A (IntAct) [PMID 25901680, 29143818, 33479117].
RPL35A interacts with RPL38 (IntAct) [PMID 25901680, 29143818, 33479117]; RPL39 (IntAct/BioGRID) [PMID 25901680, 26344197, 29143818, 33479117]; RPL4 (IntAct/BioGRID) [PMID 25901680, 26344197, 29143818, 33479117]; RPL41 (IntAct) [PMID 25901680, 29143818]; RPL5 (IntAct/BioGRID) [PMID 25901680, 26344197, 29143818, 33479117, 35271311]; RPL6 (IntAct/BioGRID) [PMID 25901680, 26344197, 29143818, 33479117]; RPL7 (IntAct/BioGRID) [PMID 25901680, 26344197, 29143818, 33479117]; RPL7A (IntAct/BioGRID) [PMID 25901680, 26344197, 29143818, 33479117]; RPL8 (IntAct/BioGRID) [PMID 25901680, 26344197, 29143818, 33479117]; RPL9 (IntAct/BioGRID) [PMID 25901680, 26344197, 29143818, 33479117]; RPL9P7 (IntAct/BioGRID) [PMID 25901680, 26344197, 29143818, 33479117]; RPL9P8 (IntAct/BioGRID) [PMID 25901680, 26344197, 29143818, 33479117]; RPLP0 (BioGRID) [PMID 26344197]; RPLP2 (BioGRID) [PMID 26344197]; RPRD1B (BioGRID) [PMID 33961781]; RPS10 (IntAct/BioGRID) [PMID 25901680, 26344197, 29143818]; RPS11 (IntAct/BioGRID) [PMID 25901680, 26344197, 29143818]; RPS12 (IntAct/BioGRID) [PMID 26344197, 29143818]; RPS13 (IntAct/BioGRID) [PMID 25901680, 26344197, 29143818]; RPS14 (IntAct/BioGRID) [PMID 25901680, 26344197, 29143818]; RPS15 (IntAct/BioGRID) [PMID 25901680, 26344197, 29143818]; RPS15A (IntAct/BioGRID) [PMID 25901680, 26344197, 29143818]; RPS16 (IntAct/BioGRID) [PMID 25901680, 26344197, 29143818, 35271311]; RPS17 (IntAct) [PMID 25901680, 29143818]; RPS18 (IntAct/BioGRID) [PMID 25901680, 26344197, 29143818].
RPL35A interacts with RPS19 (IntAct/BioGRID) [PMID 25901680, 26344197, 29143818]; RPS2 (IntAct/BioGRID) [PMID 25901680, 26344197, 29143818]; RPS20 (IntAct/BioGRID) [PMID 25901680, 26344197, 29143818]; RPS21 (IntAct) [PMID 25901680, 29143818]; RPS23 (IntAct) [PMID 25901680, 29143818]; RPS24 (IntAct) [PMID 25901680, 29143818]; RPS25 (IntAct/BioGRID) [PMID 25901680, 26344197, 29143818]; RPS26 (IntAct) [PMID 25901680, 29143818]; RPS27 (IntAct/BioGRID) [PMID 25901680, 26344197, 29143818]; RPS27A (IntAct/BioGRID) [PMID 25901680, 26344197, 29143818]; RPS27L (BioGRID) [PMID 26344197]; RPS28 (IntAct) [PMID 25901680, 29143818]; RPS29 (IntAct) [PMID 25901680, 29143818]; RPS3 (IntAct/BioGRID) [PMID 25901680, 26344197, 29143818]; RPS3A (IntAct/BioGRID) [PMID 25901680, 26344197, 29143818]; RPS4X (IntAct/BioGRID) [PMID 25901680, 26344197, 29143818]; RPS5 (IntAct/BioGRID) [PMID 25901680, 26344197, 29143818]; RPS6 (IntAct/BioGRID) [PMID 25901680, 26344197, 29143818, 29568061]; RPS7 (IntAct) [PMID 25901680, 29143818]; RPS8 (IntAct/BioGRID) [PMID 25901680, 26344197, 29143818]; RPS9 (IntAct/BioGRID) [PMID 25901680, 26344197, 29143818]; RPSA (IntAct/BioGRID) [PMID 25901680, 26344197, 29143818]; RRP1B (IntAct) [PMID 20926688]; RRS1 (IntAct/BioGRID) [PMID 28514442, 33961781]; RTCA (IntAct) [PMID 17353931].
RPL35A interacts with RTF1 (BioGRID) [PMID 26344197]; S100A7 (BioGRID) [PMID 24981860]; S100A8 (BioGRID) [PMID 24981860]; SAR1B (BioGRID) [PMID 33961781]; SBDS (BioGRID) [PMID 33961781]; SCAF4 (BioGRID) [PMID 33961781]; SCCPDH (BioGRID) [PMID 33961781]; SCML2 (BioGRID) [PMID 33961781]; SETDB1 (IntAct) [PMID 32814053]; SF1 (BioGRID) [PMID 33961781]; SF3A1 (BioGRID) [PMID 33961781]; SF3A3 (BioGRID) [PMID 33961781]; SH3GL1 (BioGRID) [PMID 33961781]; SH3GL3 (IntAct/BioGRID/HPRD) [PMID 16169070, 21900206]; SLC4A7 (BioGRID) [PMID 33961781]; SMCHD1 (BioGRID) [PMID 33961781]; SNRNP70 (BioGRID) [PMID 29802200]; SNX27 (BioGRID) [PMID 33961781]; SOX2 (BioGRID) [PMID 21280222]; SPPL3 (BioGRID) [PMID 33961781]; SRP19 (BioGRID) [PMID 35271311]; SRP68 (BioGRID) [PMID 33961781, 35271311]; SRP72 (BioGRID) [PMID 35271311]; SRRT (BioGRID) [PMID 33961781]; STAU1 (BioGRID) [PMID 30948266].
RPL35A interacts with SYAP1 (BioGRID) [PMID 33961781]; SYMPK (BioGRID) [PMID 33961781]; TBCE (BioGRID) [PMID 33961781]; TERF2 (BioGRID) [PMID 33961781]; TFDP1 (IntAct/BioGRID) [PMID 27705803]; TIPARP (BioGRID) [PMID 35439318]; TLN1 (BioGRID) [PMID 33961781]; TMOD1 (BioGRID) [PMID 33961781]; TNIP2 (BioGRID) [PMID 27609421]; TOMM34 (BioGRID) [PMID 33961781]; TPP2 (BioGRID) [PMID 33961781]; TPX2 (BioGRID) [PMID 33961781]; TRAF6 (IntAct) [PMID 17353931]; TRIM14 (BioGRID) [PMID 29053956]; TRIM25 (BioGRID) [PMID 29117863]; TRIM31 (BioGRID) [PMID 34650049]; TRIM37 (BioGRID) [PMID 33194618]; TRIM67 (BioGRID) [PMID 36215168]; TRIP4 (BioGRID) [PMID 27684187]; TTLL12 (BioGRID) [PMID 33961781]; UBA52 (IntAct/BioGRID) [PMID 25901680, 26344197, 29143818, 33479117]; UBB (BioGRID) [PMID 26344197]; UBC (BioGRID) [PMID 26344197]; UBE2T (BioGRID) [PMID 33961781]; UBLCP1 (BioGRID) [PMID 33961781].
RPL35A interacts with UBP1 (BioGRID) [PMID 33961781]; UFL1 (BioGRID) [PMID 32807901]; UHRF1 (BioGRID) [PMID 33961781]; USP15 (BioGRID) [PMID 33378683]; USP28 (BioGRID) [PMID 33961781]; VAMP3 (BioGRID) [PMID 33961781]; VRK1 (BioGRID) [PMID 28927264]; WDHD1 (BioGRID) [PMID 33961781]; WDR3 (BioGRID) [PMID 33961781]; WDR36 (BioGRID) [PMID 33961781]; WDR5 (IntAct/BioGRID) [PMID 27705803]; WWP2 (BioGRID) [PMID 31048545]; XPC (IntAct) [PMID 34591642]; XPNPEP1 (BioGRID) [PMID 33961781]; XRCC1 (BioGRID) [PMID 33961781]; YWHAG (IntAct) [PMID 32814053]; YY1 (BioGRID) [PMID 33961781]; ZBTB10 (BioGRID) [PMID 33961781]; ZBTB7A (BioGRID) [PMID 26446488]; ZC3H11A (BioGRID) [PMID 33961781]; ZC3H18 (IntAct/BioGRID) [PMID 29298432]; ZMPSTE24 (BioGRID) [PMID 33961781]; ZRANB1 (BioGRID) [PMID 35944360].
RPL35A is in a complex with ACTA2 (CORUM) [PMID 12777385]; ACTG2 (CORUM) [PMID 12777385]; BRIX1 (CORUM) [PMID 12777385]; DDX21 (CORUM) [PMID 12777385]; DHX9 (CORUM) [PMID 12777385]; DICER1 (CORUM) [PMID 17507929]; EBNA1BP2 (CORUM) [PMID 12777385]; EEF1A1 (CORUM) [PMID 12777385]; EEF2 (CORUM) [PMID 12777385]; EIF6 (CORUM) [PMID 17507929]; FAU (CORUM) [PMID 14681386]; FBL (CORUM) [PMID 12777385]; GNL3 (CORUM) [PMID 12777385]; H1-10 (CORUM) [PMID 12777385]; H1-3 (CORUM) [PMID 12777385]; H2BC14 (CORUM) [PMID 12777385]; HNRNPA1 (CORUM) [PMID 12777385]; HNRNPM (CORUM) [PMID 12777385]; HNRNPU (CORUM) [PMID 12777385]; IGF2BP1 (CORUM) [PMID 12777385]; ILF2 (CORUM) [PMID 12777385]; ILF3 (CORUM) [PMID 12777385]; LUC7L2 (CORUM) [PMID 12777385]; LYAR (CORUM) [PMID 12777385]; MOV10 (CORUM) [PMID 17507929].
RPL35A is in a complex with MYBBP1A (CORUM) [PMID 12777385]; NAP1L1 (CORUM) [PMID 12777385]; NCL (CORUM) [PMID 12777385]; NOLC1 (CORUM) [PMID 12777385]; NOP56 (CORUM) [PMID 12777385]; NOP58 (CORUM) [PMID 12777385]; NPM1 (CORUM) [PMID 12777385]; PWP1 (CORUM) [PMID 12777385]; RBM28 (CORUM) [PMID 12777385]; RNA28S5 (IntAct) [PMID 14681455, 25901680, 26684695, 30075139, 34081545, 36517592]; RNA5-8S5 (IntAct) [PMID 14681455, 25901680, 26684695, 30075139, 34081545, 36517592]; RNA5S17 (IntAct) [PMID 14681455, 25901680, 26684695, 30075139, 34081545, 36517592]; RPL10 (IntAct/CORUM) [PMID 12777385, 14681386, 14681455, 25901680, 26684695, 30075139 and 2 more]; RPL10A (IntAct/CORUM) [PMID 12777385, 14681386, 14681455, 17507929, 25901680, 26684695 and 3 more]; RPL10L (IntAct) [PMID 14681455, 25901680, 30075139]; RPL11 (IntAct/CORUM) [PMID 12777385, 14681386, 14681455, 17507929, 25901680, 26684695 and 3 more]; RPL12 (IntAct/CORUM) [PMID 12777385, 14681386, 14681455, 17507929, 25901680, 26684695 and 3 more]; RPL13 (IntAct/CORUM) [PMID 12777385, 14681386, 14681455, 17507929, 25901680, 26684695 and 3 more]; RPL13A (IntAct/CORUM) [PMID 12777385, 14681386, 14681455, 25901680, 26684695, 30075139 and 2 more]; RPL14 (IntAct/CORUM) [PMID 12777385, 14681386, 14681455, 17507929, 25901680, 26684695 and 3 more]; RPL15 (IntAct/CORUM) [PMID 12777385, 14681386, 14681455, 17507929, 25901680, 26684695 and 3 more]; RPL17 (IntAct/CORUM) [PMID 12777385, 14681386, 14681455, 25901680, 26684695, 30075139 and 2 more]; RPL18 (IntAct/CORUM) [PMID 12777385, 14681386, 14681455, 25901680, 26684695, 30075139 and 2 more]; RPL18A (IntAct/CORUM) [PMID 12777385, 14681386, 14681455, 17507929, 25901680, 26684695 and 3 more]; RPL19 (IntAct/CORUM) [PMID 12777385, 14681386, 14681455, 17507929, 25901680, 26684695 and 3 more].
RPL35A is in a complex with RPL21 (IntAct/CORUM) [PMID 12777385, 14681386, 14681455, 17507929, 25901680, 26684695 and 3 more]; RPL22 (CORUM) [PMID 12777385, 14681386]; RPL23 (IntAct/CORUM) [PMID 12777385, 14681386, 14681455, 25901680, 26684695, 30075139 and 2 more]; RPL23A (IntAct/CORUM) [PMID 12777385, 14681386, 14681455, 25901680, 26684695, 30075139 and 2 more]; RPL24 (IntAct/CORUM) [PMID 12777385, 14681386, 14681455, 25901680, 26684695, 30075139 and 2 more]; RPL26 (CORUM) [PMID 12777385, 14681386]; RPL27 (IntAct/CORUM) [PMID 12777385, 14681386, 14681455, 17507929, 25901680, 26684695 and 3 more]; RPL27A (IntAct/CORUM) [PMID 12777385, 14681386, 14681455, 25901680, 26684695, 30075139 and 2 more]; RPL28 (IntAct/CORUM) [PMID 12777385, 14681386, 14681455, 17507929, 25901680, 26684695 and 3 more]; RPL29 (IntAct/CORUM) [PMID 12777385, 14681386, 14681455, 25901680, 26684695, 30075139 and 2 more]; RPL3 (IntAct/CORUM) [PMID 12777385, 14681386, 14681455, 25901680, 30075139]; RPL30 (IntAct/CORUM) [PMID 12777385, 14681386, 14681455, 17507929, 25901680, 26684695 and 3 more]; RPL31 (IntAct/CORUM) [PMID 12777385, 14681386, 14681455, 25901680, 26684695, 30075139 and 2 more]; RPL32 (IntAct/CORUM) [PMID 12777385, 14681386, 14681455, 17507929, 25901680, 26684695 and 3 more]; RPL34 (IntAct/CORUM) [PMID 14681386, 14681455, 17507929, 25901680, 26684695, 30075139 and 2 more]; RPL35 (IntAct/CORUM) [PMID 12777385, 14681386, 14681455, 25901680, 26684695, 30075139 and 2 more]; RPL36 (IntAct/CORUM) [PMID 12777385, 14681386, 14681455, 17507929, 25901680, 26684695 and 3 more]; RPL36A (IntAct/CORUM) [PMID 12777385, 14681386, 14681455, 25901680, 26684695, 30075139 and 2 more]; RPL37 (IntAct/CORUM) [PMID 14681386, 14681455, 25901680, 26684695, 30075139, 34081545 and 1 more]; RPL37A (IntAct/CORUM) [PMID 12777385, 14681386, 14681455, 17507929, 25901680, 26684695 and 3 more]; RPL38 (IntAct/CORUM) [PMID 14681386, 14681455, 25901680, 26684695, 30075139, 34081545 and 1 more]; RPL39 (IntAct/CORUM) [PMID 12777385, 14681386, 14681455, 25901680, 26684695, 30075139 and 2 more]; RPL39L (IntAct) [PMID 14681455, 25901680, 30075139]; RPL3L (IntAct) [PMID 14681455, 25901680, 26684695, 30075139, 34081545, 36517592]; RPL4 (IntAct/CORUM) [PMID 12777385, 14681386, 14681455, 25901680, 26684695, 30075139 and 2 more].
RPL35A is in a complex with RPL41 (IntAct/CORUM) [PMID 14681386, 14681455, 25901680, 26684695, 30075139, 34081545 and 1 more]; RPL5 (IntAct/CORUM) [PMID 12777385, 14681386, 14681455, 25901680, 26684695, 30075139 and 2 more]; RPL6 (IntAct/CORUM) [PMID 12777385, 14681386, 14681455, 25901680, 26684695, 30075139 and 2 more]; RPL7 (IntAct/CORUM) [PMID 12777385, 14681386, 14681455, 17507929, 25901680, 26684695 and 3 more]; RPL7A (IntAct/CORUM) [PMID 12777385, 14681386, 14681455, 17507929, 25901680, 26684695 and 3 more]; RPL8 (IntAct/CORUM) [PMID 12777385, 14681386, 14681455, 25901680, 26684695, 30075139 and 2 more]; RPL9 (IntAct/CORUM) [PMID 12777385, 14681386, 14681455, 25901680, 26684695, 30075139 and 2 more]; RPL9P7 (IntAct/CORUM) [PMID 12777385, 14681386, 14681455, 25901680, 26684695, 30075139 and 2 more]; RPL9P8 (IntAct/CORUM) [PMID 12777385, 14681386, 14681455, 25901680, 26684695, 30075139 and 2 more]; RPLP0 (IntAct/CORUM) [PMID 12777385, 14681386, 14681455, 25901680, 26684695, 30075139 and 2 more]; RPLP1 (IntAct/CORUM) [PMID 12777385, 14681386, 14681455, 17507929, 25901680, 26684695 and 3 more]; RPLP2 (IntAct/CORUM) [PMID 12777385, 14681386, 14681455, 17507929, 25901680, 26684695 and 3 more]; RPS10 (CORUM) [PMID 14681386]; RPS11 (CORUM) [PMID 12777385, 14681386]; RPS12 (CORUM) [PMID 12777385, 14681386]; RPS13 (CORUM) [PMID 12777385, 14681386]; RPS14 (CORUM) [PMID 12777385, 14681386]; RPS15 (CORUM) [PMID 12777385, 14681386]; RPS15A (CORUM) [PMID 12777385, 14681386]; RPS16 (CORUM) [PMID 12777385, 14681386]; RPS17 (CORUM) [PMID 12777385, 14681386]; RPS18 (CORUM) [PMID 12777385, 14681386]; RPS19 (CORUM) [PMID 14681386]; RPS2 (CORUM) [PMID 12777385, 14681386]; RPS20 (CORUM) [PMID 14681386].
RPL35A is in a complex with RPS21 (CORUM) [PMID 14681386]; RPS23 (CORUM) [PMID 12777385, 14681386]; RPS24 (CORUM) [PMID 12777385, 14681386]; RPS25 (CORUM) [PMID 14681386]; RPS26 (CORUM) [PMID 14681386]; RPS27 (CORUM) [PMID 14681386]; RPS27A (CORUM) [PMID 14681386]; RPS28 (CORUM) [PMID 14681386]; RPS29 (CORUM) [PMID 12777385, 14681386]; RPS3 (CORUM) [PMID 14681386]; RPS3A (CORUM) [PMID 12777385, 14681386]; RPS4X (CORUM) [PMID 14681386]; RPS4Y1 (CORUM) [PMID 14681386]; RPS5 (CORUM) [PMID 14681386]; RPS6 (CORUM) [PMID 12777385, 14681386]; RPS7 (CORUM) [PMID 12777385, 14681386]; RPS8 (CORUM) [PMID 12777385, 14681386]; RPS9 (CORUM) [PMID 12777385, 14681386]; RPSA (CORUM) [PMID 14681386]; RSL1D1 (CORUM) [PMID 12777385]; RSL24D1 (CORUM) [PMID 17507929]; SCYL2 (CORUM) [PMID 12777385]; SLC25A5 (CORUM) [PMID 12777385]; SNU13 (CORUM) [PMID 12777385]; SRP14 (CORUM) [PMID 12777385].
RPL35A is in a complex with SRPK1 (CORUM) [PMID 12777385]; TCOF1 (CORUM) [PMID 12777385]; TOP1 (CORUM) [PMID 12777385]; TUBA1A (CORUM) [PMID 12777385]; TUBB1 (CORUM) [PMID 12777385]; TUFM (CORUM) [PMID 12777385]; U2AF1 (CORUM) [PMID 12777385]; U2AF2 (CORUM) [PMID 12777385]; UBA52 (IntAct/CORUM) [PMID 14681386, 14681455, 25901680, 26684695, 30075139, 34081545 and 1 more]; YBX1 (CORUM) [PMID 12777385].